channels
Homo sapiens, Harmonizome dataset GeneRIF Biological Term Annotations

Set type: biological term
Association: gene-biological term associations from literature-supported statements describing functions of genes
Measurement: association by literature curation

Genes (448):
ABCB5, ABCC8, ABCC9, ACTA1, ADIPOQ, ADORA2A, ADRA1A, ADRB1, ADRB2, ADRB3, AGTR1, AHCYL1, AHNAK, AKAP5, AKT1, ANK3, ANO1, ANXA2, APP, AQP1, AQP2, AQP3, AQP4, AQP5, AQP7,
AQP9, ASIC1, ASIC3, B2M, BACE1, BAX, BCL2, BCL2L1, BEST1, BEST2, BEST3, BEST4, BMP2, BSN, BSND, C3, CABP1, CABP4, CACNA1A, CACNA1B, CACNA1C, CACNA1D, CACNA1E, CACNA1F, CACNA1G,
CACNA1H, CACNA1I, CACNA1S, CACNA2D1, CACNB2, CALCA, CALM1, CALR, CAMK2A, CAMK2B, CAMP, CASQ2, CASR, CATSPER1, CAV1, CAV3, CCL2, CCND1, CCND2, CCNE1, CD63, CDH5, CDK5, CFTR, CHRM1,
CHRM2, CHRM3, CHRNA7, CLCA1, CLCN1, CLCN2, CLCN3, CLCN4, CLCN5, CLCN7, CLCNKA, CLCNKB, CLDN12, CLDN16, CLDN2, CLDN4, CLIC1, CLIC2, CLIC4, CLNS1A, CNGA1, CNGA3, CNGB3, CNTNAP2, CRACR2A,
CRBN, CRP, CTTN, CXCL12, CYP3A4, DEFB4A, DERL1, DLG1, DLG4, DMD, DNAJC5, DPP10, DPP6, DRD1, DRD2, EDN1, EDNRA, EGFR, EGR1, ENSA, EPO, ERBB2, ERG, F2, F2R,
FAS, FCGR2B, FECH, FGF12, FGF2, FKBP4, FKBP8, FLNA, FPR2, FXYD1, GABBR1, GABBR2, GABRA1, GABRB2, GABRG2, GALR2, GEM, GJA1, GJA3, GJA4, GJA5, GJA8, GJB1, GJB2, GJB6,
GJC1, GJC2, GJC3, GJD2, GLRA1, GLRB, GMPPB, GNAI2, GNB1, GNB2, GNG2, GNGT2, GPER1, GRIA2, GRK2, HCN1, HCN2, HCN4, HCRTR1, HGF, HIF1A, HMOX1, HMOX2, HRH2, HRH4,
HSP90AA1, HSPA8, HTR1A, HTR2A, HTT, HVCN1, IAPP, IFNG, IGF1, IL13, IL4, INS, ITGB1, ITPKB, ITPR1, ITPR2, ITPR3, JAK2, KCNA1, KCNA2, KCNA3, KCNA4, KCNA5, KCNB1, KCNB2,
KCNC1, KCNC2, KCNC3, KCNC4, KCND2, KCND3, KCNE1, KCNE2, KCNE3, KCNE4, KCNH1, KCNH2, KCNIP2, KCNIP4, KCNJ1, KCNJ10, KCNJ11, KCNJ12, KCNJ13, KCNJ14, KCNJ18, KCNJ2, KCNJ3, KCNJ4, KCNJ5,
KCNJ6, KCNJ8, KCNJ9, KCNK1, KCNK10, KCNK12, KCNK13, KCNK18, KCNK2, KCNK3, KCNK4, KCNK5, KCNK6, KCNK9, KCNMA1, KCNMB1, KCNMB2, KCNMB4, KCNN1, KCNN2, KCNN3, KCNN4, KCNQ1, KCNQ2, KCNQ3,
KCNQ4, KCNQ5, KCNRG, KCNS3, KCNU1, KCNV2, KIF11, KISS1, LCK, LEP, LGALS1, LGI1, LRRC26, MAPK1, MAPK14, MAPK3, MBP, MCM10, MCOLN1, MYLK, NALCN, NCF1C, NCS1, NEDD4, NEDD4L,
NEWENTRY, NFKB1, NGF, NOL3, NOS1, NOS3, NOTCH1, NOTCH2, NOTCH3, NOTCH4, NOX1, NRG1, OPRM1, ORAI1, ORAI2, ORAI3, P2RX1, P2RX2, P2RX3, P2RX7, P2RY11, P2RY12, PACSIN3, PANX1, PANX2,
PANX3, PASK, PEX5L, PIK3CG, PIKFYVE, PIP4K2A, PITX2, PKD1, PKD2, PKD2L1, PLA2G6, PLCG1, PLG, PRKACA, PRKAG1, PRKAR1A, PRKCA, PRKCB, PRKCD, PRKCE, PRKG1, PRKG2, PRNP, PROM1, PSEN1,
PTEN, PTGS2, PTH, PTK2B, PTP4A3, PTPN6, PTPRA, PTPRC, PTPRJ, RAB11B, RAB43, RAP1A, RAPGEF3, RASD2, RELA, REM2, RHAG, RHBG, RHCG, RHOA, RHOD, RIMS1, RNF24, ROCK1, RRAD,
RYR1, RYR2, RYR3, S100B, SCN10A, SCN1A, SCN2A, SCN3A, SCN4A, SCN5A, SCN9A, SCNN1A, SCNN1B, SCNN1D, SCNN1G, SDC4, SEC61A1, SESTD1, SFRP4, SGK1, SGK2, SGK3, SH3RF1, SIGMAR1, SLC12A4,
SLC12A5, SLC12A6, SLC12A7, SLC14A1, SLC1A1, SLC1A2, SLC1A3, SLC1A6, SLC30A1, SLC4A1, SLC8A1, SMAD1, SMAD2, SMAD3, SMAD5, SMAD7, SMAD9, SNAP25, SNAPIN, SNCA, SNX27, SP1, SRC, STIM1, STIM2,
STOM, STRA6, STX1A, SYK, SYNPO, TAAR1, TAC3, TACR1, TACR2, TACR3, TGFB1, THPO, TLR2, TNFAIP3, TOR1A, TPCN1, TREX1, TRPA1, TRPC1, TRPC3, TRPC4, TRPC5, TRPC6, TRPC7, TRPM1,
TRPM2, TRPM3, TRPM4, TRPM5, TRPM6, TRPM7, TRPM8, TRPV1, TRPV2, TRPV3, TRPV4, TRPV5, TRPV6, TSLP, TXN, UCN3, VCAN, VEGFA, WNK4, YWHAB, YWHAE, ZP3, ZP4
